PMC3898353 F1
Homo sapiens, Enrichr library PFOCR Pathways 2023

Study: PMC3898353
Set type: genes read from a pathway figure of a published paper
Resource: https://pfocr.wikipathways.org/

Genes (15):
C2, C3, C5, C6, C7, C9, CD59, CD59B, CFB, CFD, CFH, CFI, CR1, MASP2, TCN1
